GO term: intermediate filament bundle assembly
Species: Macaca mulatta
Database: Gene Ontology annotations
Description: The formation of the bundles of intermediate filaments. Intermediate filament-associated proteins (IFAPs) cross-link intermediate filaments with one another, forming a bundle or a network, and with other cell structures, including the plasma membrane. The organization of intermediate filaments and their supportive function in various cells types depends in large part on their linkage to other cell structures via IFAPs.
Identifier: GO:0045110
Parent terms: is a cellular component assembly; is a intermediate filament organization
Child terms with annotated genes: neurofilament bundle assembly (3)
Aspect: biological process
Evidence codes: IBA biological aspect of ancestor; IEA electronic annotation

Genes annotated directly (4):
- BBLN (bublin coiled coil protein): involved in, IBA; IEA
- NEFH (neurofilament heavy chain): involved in, IBA; IEA
- PKP1 (plakophilin 1): involved in, IEA
- PKP2 (plakophilin 2): involved in, IBA; IEA

Further genes annotated to more specific terms (2):
NEFL, NEFM
